Organism: Rattus norvegicus
Source: Rat Genome Database disease ontology annotations
Evidence codes: ISO sequence orthology

Genes annotated directly (1):
- Apc (APC regulator of WNT signaling pathway): ISO from ClinVar PMID:11317365

Disease: Attenuated Adenomatous Polyposis Coli
Identifier: DOID:9002232
Synonyms: Brain Tumor-Polyposis Syndrome 2
Parent terms: is a Gardner Syndrome
